Organism: Mus musculus
Source: Mouse Genome Informatics, Mammalian Phenotype annotations of single-gene genotypes

Genes whose perturbation gives this phenotype (26):
- Actn4 (actinin alpha 4): Actn4<tm1a(EUCOMM)Wtsi>/Actn4<tm1a(EUCOMM)Wtsi>
- Casp3 (caspase 3): Casp3<tm1Flv>/Casp3<tm1Flv> PMID:15994297
- Cdkn1c (cyclin dependent kinase inhibitor 1C): Cdkn1c<tm1Sje>/Cdkn1c<tm1Sje> PMID:10903183
- Cm (coloboma deletion region): Cm/+ PMID:7283170
- Col4a2 (collagen, type IV, alpha 2): Col4a2<ENU4020>/Col4a2<+> PMID:17179069
- Cryab (crystallin, alpha B): Cryab<tm1.1Ady>/Cryab<tm1.1Ady> PMID:23872361
- Cryba1 (crystallin, beta A1): Cryba1<tm1a(EUCOMM)Hmgu>/Cryba1<tm1a(EUCOMM)Hmgu> PMID:26863613
- Crygc (crystallin, gamma C): Crygc<M1Sbao>/Crygc<M1Sbao> PMID:20686773
- Dlg1 (discs large MAGUK scaffold protein 1): Dlg1<Gt(gt1.8geo)1Ber>/Dlg1<Gt(gt1.8geo)1Ber> PMID:14645510
- Fgf10 (fibroblast growth factor 10): Fgf10<Mhdaaey17>/Fgf10<+> PMID:19407009
- Foxe3 (forkhead box E3): Foxe3<dyl>/Foxe3<dyl> PMID:10652278; Foxe3<tm1Mjam>/Foxe3<tm1Mjam> PMID:16199865; Foxe3<rct>/Foxe3<rct> PMID:22002806
- Fyco1 (FYVE and coiled-coil domain containing 1): Fyco1<tm1.2Arte>/Fyco1<tm1.2Arte> PMID:35343376
- Gbf1 (golgi-specific brefeldin A-resistance factor 1): Gbf1<em1Xzha>/Gbf1<+> PMID:39110251
- Glrx (glutaredoxin): Glrx<tm3Ysh>/Glrx<tm3Ysh> PMID:18586881
- Hsf4 (heat shock transcription factor 4): Hsf4<ldis1>/Hsf4<ldis1> PMID:15343150; Hsf4<tm1Anak>/Hsf4<tm1Anak> PMID:15483628
- Lmx1b (LIM homeobox transcription factor 1 beta): Lmx1b<tm1Rjo>/Lmx1b<tm1Rjo> PMID:10660670; Lmx1b<tm1Rjo>/Lmx1b<tm1Rjo> PMID:20568247
- Med1 (mediator complex subunit 1): Med1<tm1Jkr>/Med1<tm1Jkr> PMID:11724781
- Mip (major intrinsic protein of lens fiber): Mip<Cat-Tohm>/Mip<Cat-Tohm> PMID:12676560
- Pank4 (pantothenate kinase 4): Pank4<em1Nju>/Pank4<em1Nju> PMID:30585370
- Pax6 (paired box 6): Pax6<Sey>/Pax6<+> PMID:4972360; Pax6<tm1Gfs>/Pax6<tm1Gfs> PMID:11983873; Pax6<tm1Lan>/Pax6<tm1Lan> PMID:11714668
- Pxdn (peroxidasin): Pxdn<mhdakta048>/Pxdn<mhdakta048> PMID:24895407
- Pygo2 (pygopus 2): Pygo2<tm1.2Xdai>/Pygo2<tm1.2Xdai> PMID:17458864
- Sipa1l3 (signal-induced proliferation-associated 1 like 3): Sipa1l3<Gt(EUCE0020a11)Hmgu>/Sipa1l3<Gt(EUCE0020a11)Hmgu> PMID:26231217
- Sparc (secreted acidic cysteine rich glycoprotein): Sparc<tm1Hwe>/Sparc<tm1Hwe> PMID:10079140
- Tim (translocation induced circling mutation): Tim<T(4;17)3Lws>/Tim<+> PMID:9922387
- Trpm3 (transient receptor potential cation channel, subfamily M, member 3): Trpm3<em1Alsh>/Trpm3<em1Alsh> PMID:33484482; Trpm3<em1Alsh>/Trpm3<tm1Lex> PMID:33484482

Phenotype: abnormal lens epithelium morphology
any structural anomaly in the one or more of the layers of epithelial cells in the lens
Identifier: MP:0003237
Parent terms: is a abnormal lens morphology
